Set: negative regulation of gene expression
Species: Homo sapiens
Database: Harmonizome dataset GO Biological Process Annotations 2015
Description: Any process that decreases the frequency, rate or extent of gene expression. Gene expression is the process in which a gene's coding sequence is converted into a mature gene product or products (proteins or RNA). This includes the production of an RNA transcript as well as any processing to produce a mature RNA product or an mRNA (for protein-coding genes) and the translation of that mRNA into protein. Some protein processing events may be included when they are required to form an active form of a product from an inactive precursor form. (Gene Ontology, GO_0010629)
Link: http://amigo.geneontology.org/amigo/term/GO:0010629
Set type: biological process

Genes (1174):
ACVR1B, ADIPOQ, AEBP1, AEBP2, AGO1, AGO2, AGO3, AGO4, AHR, AHRR, AIF1, AJUBA, AKIRIN2, ALX1, ANG, ANKRD1, ANKRD2, ANKRD33, ANXA7, ARHGAP35, ARID1A, ARID4A, ARID4B, ARID5A, ARID5B,
ARX, ASCL1, ASCL2, ASXL1, ASXL2, ASZ1, ATF3, ATF7IP, ATN1, ATP8B1, ATRX, ATXN1, ATXN1L, AURKB, AXIN1, BACH1, BACH2, BAHD1, BAK1, BANK1, BARD1, BARX2, BASP1, BATF3, BAZ2A,
BBS2, BBS4, BCDIN3D, BCL11A, BCL3, BCL6, BCL6B, BCL7A, BCLAF1, BCOR, BEND6, BHLHE22, BHLHE40, BHLHE41, BIRC5, BMAL1, BMP2, BMP4, BMP7, BPTF, BRCA1, BRD7, BRMS1, BRMS1L, BTAF1,
BTG2, BTRC, C1D, C1QBP, CALCA, CALR, CAPN3, CAPRIN1, CAPRIN2, CAV1, CBFA2T2, CBFA2T3, CBX1, CBX2, CBX3, CBX4, CBX5, CBX6, CBX7, CBX8, CBY1, CC2D1A, CC2D1B, CCDC85B, CCL3,
CCL5, CCN2, CCNB1, CCND1, CCNH, CCNT1, CCR1, CD34, CD36, CD38, CD46, CDC42, CDC73, CDK5, CDK5R1, CDK7, CDK9, CDKN1A, CDKN1B, CDKN1C, CDKN2A, CDX2, CDX4, CEBPA, CEBPB,
CELA1, CELF1, CELF4, CENPF, CGGBP1, CHCHD3, CHD8, CHMP1A, CIART, CIC, CIITA, CIPC, CIRBP, CIRSR, CITED1, CITED2, CLOCK, CNOT1, CNOT10, CNOT11, CNOT2, CNOT3, CNOT6, CNOT6L, CNOT7,
CNOT8, CNOT9, CNPY2, COMMD7, COPS2, CPEB1, CPEB2, CPEB3, CREB1, CREBBP, CREBZF, CREM, CRH, CRY1, CRY2, CRYAB, CRYM, CTBP1, CTBP2, CTCF, CTNNB1, CTNNBIP1, CTR9, CUX1, CUX2,
DAB2, DAB2IP, DACH1, DACT1, DAP, DAPK1, DAPK3, DAXX, DCAF1, DDIT3, DDX20, DDX3X, DDX5, DEAF1, DEDD, DEDD2, DEPDC1, DICER1, DIP2A, DKK1, DKK3, DLL4, DLX1, DLX2, DLX4,
DMAP1, DMBX1, DMRT1, DNAJA3, DNAJB5, DNAJC17, DNMT1, DNMT3A, DNMT3B, DNMT3L, DOT1L, DR1, DRAP1, DRD3, DUSP22, DUSP26, E2F1, E2F6, E2F7, E2F8, E4F1, EAPP, EDN1, EDNRB, EED,
EFNA1, EGR1, EHMT1, EHMT2, EID1, EID2, EIF2AK1, EIF2AK2, EIF2AK3, EIF2AK4, EIF2B1, EIF2B3, EIF2B4, EIF2B5, EIF3E, EIF4A3, EIF4E2, EIF4EBP1, EIF4EBP2, EIF4EBP3, ELANE, ELF3, ELK3, ELK4, EN1,
ENC1, ENO1, EOMES, EP300, EPC1, EPRS1, ERCC2, ERCC3, EREG, ERF, ERI1, ERN2, ERP29, ESR1, ESR2, ESRRA, ESX1, ETS2, ETV3, ETV6, ETV7, EZH1, EZH2, FABP4, FASLG,
FBXW11, FERD3L, FEZF1, FEZF2, FGF19, FGF9, FGFR1, FGFR2, FGFR3, FHL2, FKBP6, FLCN, FLNA, FLOT2, FMR1, FNIP1, FNIP2, FOSB, FOXA1, FOXA2, FOXC2, FOXD1, FOXD3, FOXE1, FOXF1,
FOXF2, FOXG1, FOXH1, FOXJ1, FOXK1, FOXL2, FOXM1, FOXN3, FOXO1, FOXO3, FOXP1, FOXP2, FOXP3, FOXP4, FOXS1, FST, FXR1, FXR2, FYN, FZD1, FZD8, GABPA, GAPDH, GAS6, GATA1,
GATA2, GATA3, GATA6, GATAD2A, GCFC2, GCLC, GFI1, GFI1B, GIGYF2, GJA1, GLI2, GLI3, GLIS1, GLIS2, GLIS3, GMNN, GPER1, GPS2, GRB7, GREM1, GSC, GTF2H1, GTF2H3, GTF2H4, GZF1,
H1-5, HAND1, HAT1, HBE1, HBZ, HCFC1, HCFC2, HDAC1, HDAC10, HDAC2, HDAC3, HDAC4, HDAC5, HDAC6, HDAC7, HDAC8, HDAC9, HDGF, HDGFL1, HELLS, HELT, HENMT1, HES1, HES2, HES3,
HES5, HES7, HESX1, HEXIM1, HEXIM2, HEY1, HEY2, HEYL, HHEX, HIC1, HIC2, HIF1AN, HINFP, HIPK2, HIVEP1, HMBOX1, HMG20A, HMGA1, HMGA2, HMGB1, HMGB2, HMX1, HNF1B, HNRNPA2B1, HNRNPAB,
HOMEZ, HOPX, HOXA2, HOXA7, HOXB3, HOXB4, HOXC8, HOXD8, HOXD9, HR, HRAS, HSBP1, HSF1, HSF4, HSPA8, ID1, ID2, ID3, ID4, IFI16, IFI27, IFITM3, IFNA2, IFNG, IFNL1,
IGBP1, IGF2BP1, IGF2BP2, IGF2BP3, IGFBP5, IKZF1, IKZF4, IL4, ILF3, ING4, INPP5K, INPPL1, INSM1, IQGAP3, IREB2, IRF1, IRF2, IRF2BPL, IRF3, IRF7, IRF8, ISL1, ITGB8, JARID2, JAZF1,
JDP2, JUN, JUNB, JUND, KANK2, KAT5, KAT6A, KAT6B, KAT8, KCNIP3, KCNQ1, KCTD1, KDM1A, KDM2B, KDM4A, KDM5B, KDM5C, KHDRBS1, KLF10, KLF11, KLF12, KLF4, KLF5, KMT2B, KMT2D,
KMT5A, L3MBTL1, LANCL2, LCOR, LDB1, LEF1, LEFTY1, LEP, LGR4, LHX1, LHX9, LIMD1, LIMS1, LMCD1, LMO1, LOXL2, LOXL3, LPIN1, LRP8, LRRFIP1, MACROH2A1, MACROH2A2, MAD2L2, MAEL, MAF,
MAF1, MAGEA1, MAGED1, MALSU1, MAP2K5, MAP3K10, MAPK15, MAX, MBD1, MBD2, MBD3, MDFI, MDFIC, MDM2, MDM4, MECOM, MECP2, MED1, MED25, MEF2A, MEF2C, MEIS2, MEN1, MEPCE, MESP1,
MID2, MIF, MITF, MKKS, MKX, MLIP, MLX, MLXIPL, MNAT1, MNT, MOSPD1, MPHOSPH8, MSC, MSX1, MSX2, MT3, MTA2, MTA3, MTDH, MTERF3, MTF2, MUC1, MXD1, MXD3, MXD4,
MXI1, MYADM, MYB, MYBBP1A, MYC, MYF6, MYOCD, MYPOP, MZF1, N4BP2L2, NAB1, NAB2, NACC1, NACC2, NANOG, NANOS1, NANOS2, NANOS3, NCBP1, NCBP2, NCK1, NCOA2, NCOR1, NCOR2, NDFIP1,
NDFIP2, NDUFA13, NEDD4, NEDD4L, NELFA, NELFB, NELFCD, NELFE, NEUROG3, NFATC2, NFATC4, NFE2L3, NFIA, NFIC, NFIL3, NFIX, NFKB1, NFKB2, NFX1, NFXL1, NIPBL, NKAP, NKRF, NKX2-1, NKX2-5,
NKX3-1, NKX3-2, NKX6-1, NKX6-2, NOC2L, NOCT, NODAL, NOG, NONO, NOS2, NOSTRIN, NOTCH1, NOTCH2, NPAS1, NR0B1, NR0B2, NR1D1, NR1D2, NR1H2, NR1H3, NR1H4, NR1I2, NR1I3, NR2C1, NR2E1,
NR2E3, NR2F1, NR2F2, NR2F6, NR6A1, NRARP, NRG1, NRIP1, NRIP2, NSD1, NSD2, NSD3, NUDT16, OLFM1, OLIG2, OLIG3, OPRD1, ORC2, OSR1, OSR2, OTUD7B, OVOL1, OVOL2, PA2G4, PABPC1,
PAF1, PAIP2, PAIP2B, PARK7, PARP1, PARP10, PATL2, PATZ1, PAWR, PAX2, PAX3, PAX4, PAX5, PAX6, PAX9, PAXBP1, PBXIP1, PC, PCGF2, PCGF6, PDCD10, PDCD4, PDE2A, PDGFB, PDX1,
PER1, PER2, PER3, PEX14, PEX2, PFDN5, PGR, PHB1, PHB2, PHF1, PHF12, PHF14, PHF19, PIAS1, PIAS4, PICALM, PINK1, PIWIL1, PIWIL2, PIWIL3, PIWIL4, PKIA, PKIG, PLAG1, PLCB1,
PLK1, PLK3, PML, POLR1A, POLR1B, POLR1C, POLR1D, POLR1E, POLR1F, POLR1G, POLR1H, POLR2E, POLR2F, POLR2H, POLR2K, POLR2L, POU1F1, POU2F1, POU2F3, POU3F3, POU4F1, POU4F2, PPARA, PPARD, PPARG,
PPARGC1B, PPID, PPM1A, PPM1F, PPP1R13L, PRAME, PRAMEF1, PRAMEF15, PRAMEF16, PRAMEF17, PRAMEF2, PRAMEF22, PRAMEF6, PRDM1, PRDM13, PRDM16, PRDM5, PRDM6, PRDM8, PRDX5, PRG3, PRICKLE1, PRMT2, PRMT5, PRMT6,
PROP1, PROX1, PRRX1, PSEN1, PSMC5, PSMD10, PSPC1, PTBP1, PTBP2, PTBP3, PTCH1, PTH, PTPRK, PTRH2, PURA, PURB, RACK1, RAMP3, RARA, RARB, RARG, RASD1, RB1, RBBP4, RBBP7,
RBBP8, RBFOX2, RBL1, RBM15, RBM15B, RBM4, RBM42, RBMX, RBPJ, RCOR1, RCOR2, RECQL5, REL, RELA, RELB, REST, RFC1, RFX3, RFX5, RING1, RIOX1, RIOX2, RIPPLY1, RIPPLY3, RITA1,
RLIM, RNASEH2B, RNF139, RNF168, RNF2, RNF20, RNF40, RNF8, RNPS1, ROS1, RPL13A, RPS13, RPS14, RPS27A, RPS6KA5, RREB1, RRP8, RSF1, RTF1, RUNX1T1, RUNX2, RUNX3, RXRA, RYBP, S100A1,
SALL1, SALL2, SALL4, SAMD11, SAMD4A, SAP130, SAP18, SAP30, SAP30BP, SAP30L, SATB1, SATB2, SBNO2, SCGB1A1, SCMH1, SCRT1, SCRT2, SCX, SEMA4D, SERPINF1, SET, SETDB1, SETDB2, SFMBT1, SFMBT2,
SFPQ, SFRP1, SFRP2, SFSWAP, SHH, SHOX2, SHQ1, SIM2, SIN3A, SIN3B, SIRT1, SIRT2, SIRT4, SIRT5, SIRT7, SIX1, SIX3, SIX4, SIX5, SKI, SKIL, SKOR1, SKOR2, SLA2, SLC35H1,
SLIT2, SLIT3, SMAD2, SMAD3, SMAD4, SMAD7, SMARCA2, SMARCA4, SMARCA5, SMARCC2, SMARCE1, SMO, SMURF2, SMYD1, SMYD2, SNAI1, SNAI2, SNCA, SND1, SNW1, SNX12, SNX6, SORBS3, SOX10, SOX11,
SOX14, SOX15, SOX17, SOX18, SOX2, SOX3, SOX5, SOX6, SOX7, SOX8, SOX9, SP100, SP3, SPDEF, SPEN, SPI1, SRC, SREBF1, SREBF2, SRP9, SRSF10, SRSF12, SRSF4, SRSF6, SRSF7,
SRSF9, STAT1, STAT3, STAT6, STC2, STRAP, STRN3, SUDS3, SUFU, SUMO1, SUPT4H1, SUPT5H, SUV39H1, SUV39H2, SUZ12, SYNCRIP, TAF1A, TAF1B, TAF1C, TAF1D, TAF3, TAF7, TAF9B, TAGLN3, TAL1,
TARDBP, TBK1, TBL1X, TBL1XR1, TBP, TBPL2, TBX15, TBX18, TBX2, TBX20, TBX22, TBX3, TBX6, TBXT, TCEAL1, TCEAL7, TCERG1, TCF21, TCF25, TCF3, TCF7L1, TCF7L2, TCP10L, TDG, TDRD1,
TDRD12, TDRD9, TDRKH, TERF2, TERT, TFAP2A, TFAP2B, TFAP2C, TFAP4, TFCP2L1, TFDP2, TGFB1, TGIF1, THAP7, THRA, THRB, TIA1, TIMELESS, TIPARP, TLE1, TLE2, TLE4, TLE5, TMBIM6, TMF1,
TNF, TNFRSF1A, TNFRSF4, TNFSF4, TNP1, TNRC18, TNRC6A, TNRC6B, TNRC6C, TOB1, TP53, TP63, TP73, TPR, TRAF6, TRAF7, TRIB3, TRIM11, TRIM13, TRIM14, TRIM21, TRIM24, TRIM27, TRIM28, TRIM29,
TRIM31, TRIM32, TRIM33, TRIM37, TRIM62, TRIM71, TRIM8, TRPS1, TSC1, TSC22D3, TSC22D4, TSG101, TSHZ3, TTF1, TWIST1, TWIST2, TXN, TXNIP, U2AF2, UBA52, UBB, UBC, UBE2D1, UBE2D3, UBE2I,
UBP1, UBR2, UBTF, UCN, UCN2, UHRF1, UIMC1, UPK3B, URI1, USP2, USP3, USP47, USP9X, UXT, VAX1, VAX2, VDR, VEGFA, VHL, VLDLR, VPS72, WDTC1, WNT10B, WNT11, WNT4,
WNT5A, WNT8B, WT1, WTIP, WWC1, WWC2, WWC3, WWP1, WWP2, WWTR1, XCL1, XDH, XPO1, XRCC5, XRCC6, YAF2, YBX1, YBX2, YBX3, YEATS2, YLPM1, YWHAB, YWHAQ, YY1, ZBED6,
ZBTB1, ZBTB14, ZBTB16, ZBTB18, ZBTB20, ZBTB32, ZBTB33, ZBTB38, ZBTB4, ZBTB42, ZBTB7A, ZC3H12A, ZC3H14, ZC3H8, ZEB1, ZEB2, ZFHX3, ZFP36, ZFP57, ZFP90, ZFPM1, ZFPM2, ZGLP1, ZGPAT, ZHX1,
ZHX2, ZHX3, ZIC2, ZKSCAN3, ZMYND11, ZMYND15, ZMYND8, ZNF12, ZNF136, ZNF148, ZNF157, ZNF174, ZNF189, ZNF202, ZNF205, ZNF217, ZNF219, ZNF224, ZNF24, ZNF253, ZNF254, ZNF256, ZNF263, ZNF268, ZNF281,
ZNF282, ZNF345, ZNF350, ZNF366, ZNF382, ZNF423, ZNF425, ZNF431, ZNF488, ZNF496, ZNF503, ZNF536, ZNF540, ZNF593, ZNF639, ZNF675, ZNF703, ZNF746, ZNF8, ZNF91, ZNF93, ZNHIT1, ZP3, ZSCAN10
